Organism: Homo sapiens
Source: miEAA, miRPathDB GO Biological process mature

microRNAs (3):
- hsa-miR-145-5p
- hsa-miR-184
- hsa-miR-762

microRNA set: microvillus assembly
